# Thiel-Behnke corneal dystrophy

Organism: Rattus norvegicus
Source: Rat Genome Database disease ontology annotations
Evidence codes: ISO sequence orthology

An epithelial-stromal TGFBI dystrophy that is characterized by recurrent erosions and honeycomb-shaped opacification located in the cornea, proteinaceous deposits in the anterior stroma and subepithelium, and progressive early vision loss, and has material basis in autosomal dominant inheritance of heterozygous mutation of transforming growth factor beta-induced gene located in chromosome 5q31.1, which encodes keratoepithelin. Abnormalities lead to increased protein deposition and disruption especially of Bowman's membrane of the cornea.

Genes annotated directly (2):
- Tgfbi (transforming growth factor, beta induced): ISO from CTD; ISO from OMIM; ISO from ClinVar PMID:11923233
- Tbcd (tubulin folding cofactor D): ISO from ClinVar PMID:25741868

Identifier: DOID:0060455
Synonyms: anterior limiting membrane dystrophy type II; CDB2; CDTB; corneal dystrophy honeycomb-shaped; corneal dystrophy of Bowman layer, type II; corneal dystrophy of the Bowman layer, type 2
Parent terms: is a autosomal dominant disease; is a epithelial-stromal TGFBI dystrophy
